Carettochelys insculpta: curated Gene Ontology annotations
Source: UniProt-GOA
Evidence codes: ISS sequence or structural similarity

mitochondrial inner membrane (cellular component, GO:0005743)
- MT-CYB (Cytochrome b): located in, ISS
